TEX261 (Homo sapiens): relations recorded in curated interaction databases

TEX261 interacts with RIGI (BioGRID) [PMID 32513696]; SIGLEC12 (IntAct/BioGRID) [PMID 28514442, 33961781].